Organism: Homo sapiens
Source: GeneSigDB
Tissue: Thyroid
Study organism: Human
Platform: Custom cDNA Array
Source paper: PMID 15041723, Table21

Genes (23):
TSPAN8, CDH1, HNRNPA1, KIF2C, H2AX, PPP2R5E, VAV2, NR4A2, CCNG1, CDH17, RGS7, PPM1D, ATXN7, CHD3, OSTF1, PA2G4, SP2, CSPG4, ERCC3, H2AB3, ARHGEF5, DRG2, POLA2

Signature: Thyroid_Yano04_27genes
Table 2 Tumor-related genes up-regulated in papillary thyroid carcinoma *Value shows the difference between the means of average difference of papillary thyroid carcinoma and normal thyroid tissues.
